Organism: Homo sapiens
Source: Enrichr library Rummagene transcription factors
Set type: gene sets mined from supplementary tables of open-access papers
Resource: https://rummagene.com/

Genes (212):
ACP5 ADAM8 AIF1 AIM2 ANKRD22 APBB1IP ARHGAP25 ARHGAP4 ARHGAP45 ARL11 ARPC1B ARPC2 B4GALT6 BATF BIRC5 BTLA BTN2A1 BTN2A2 BTN2A3P C1QB C2 CASP1 CASP4 CASP5 CCL11
CCL13 CCL18 CCL19 CCL2 CCL3 CCL3L1 CCL3L3 CCL8 CCR2 CCR5 CD14 CD2 CD33 CD38 CD3D CD48 CD69 CD72 CD74 CD8B CD8B2 CDCA5 CENPF CENPK CKS2
CMTM3 CMTM7 COP1 CRIP1 CSF1R CX3CL1 CXCL10 CXCL9 CXCR2 CXCR3 CXCR4 CXCR6 CYTH4 DEF6 DENND2D DOCK11 EML4 EPSTI1 FAM111A FCGR2A FCGR2B FCGR2C FCN1 FCN2 FOS
FUOM FYB1 GPR18 GPR183 GZMB GZMH GZMM HCK HCST HENMT1 HLA-DMA HLA-DMB HLA-DQA1 HLA-DQA2 HLA-DQB1 HLA-DQB2 HLA-DRB1 HLA-DRB3 HLA-DRB4 HLA-DRB5 HSD11B1 IFIH1 IGFLR1 IGSF6 IL10RA
IL16 IL7 INPP5D IPMK IRF5 ISG15 ISG20 ITGAD JAKMIP1 JAML JCHAIN KHNYN KLRC1 KLRC4 KYNU LAG3 LAMP3 LAT2 LCP1 LFNG LGALS2 LILRA1 LILRA2 LILRA3 LILRA4
LILRA5 LILRA6 LILRB1 LILRB2 LILRB5 LSP1 LTB MCOLN2 MCUB MIS18BP1 MMP9 MYB NABP1 NAIP NCF2 NFE2L3 NLRP3 NMI NNMT PAIP1 PBX4 PCLAF PDCD1 PLAC8 PLEK
PPEF2 PRKCB PSAT1 PSME2 PTPRC PTTG1 PTTG2 PTTG3P RAB27A RAC2 REC8 RESF1 RGS10 RIMS3 RPL22L1 RPS21 RRM2 RTP4 RUNX3 S100A10 S100A4 S1PR4 SAMD9L SIGLEC6 SKAP1
SLC15A3 SLC16A3 SLC38A2 SNX10 ST6GAL2 SUCNR1 SUSD3 SYNE3 TAP1 TGM4 THEMIS2 TIMP1 TLR2 TMSB10 TNFAIP2 TNFRSF14 TNFRSF17 TNFRSF25 TNFSF13B TRA TRAC TRAF3IP3 TRIM21 TRIM34 TRPC5
TRPV2 TYMS UBD UGCG UTS2 VAMP8 VDR XCL1 XCL2 ZAP70 ZBTB37 ZNF683

Set: PMC5577301-in-17-237-s001.xls-AR Upregulated DEGs-Heart GSE9377 GENE AR
Study: PMC5577301, GSE9377
